Organism: Mus musculus
Source: Mouse Genome Informatics, Mammalian Phenotype annotations of single-gene genotypes

Genes whose perturbation gives this phenotype (2):
- Rims1 (regulating synaptic membrane exocytosis 1): Rims1<tm1Sud>/Rims1<tm1Sud> PMID:11797009
- Slc8a2 (solute carrier family 8 (sodium/calcium exchanger), member 2): Slc8a2<tm1(cre)Hssh>/Slc8a2<tm1(cre)Hssh> PMID:12818181

Further genes annotated to more specific terms (18):
Mapk9, Pde4b, Agrn, Usp14, Grm4, Add2, Grik3, Crebbp, Cnga2, Nrgn, Syn2, Syngr1, Cm, Atxn7, Cybb, Shank3, Stx1a, Sct

Phenotype: abnormal post-tetanic potentiation
defects in the size or duration of potentials that persist after tetanic stimulation of central synapses
Identifier: MP:0002921
Synonyms: abnormal PTP
Parent terms: is a abnormal CNS synaptic transmission
Child terms with annotated genes: decreased post-tetanic potentiation (12); increased post-tetanic potentiation (6)
